peptidyl-dipeptidase activity
Xenopus tropicalis, Gene Ontology annotations

Catalysis of the release of C-terminal dipeptides from a polypeptide chain.

Identifier: GO:0008241
Parent terms: is a exopeptidase activity
Aspect: molecular function
Evidence codes: IBA biological aspect of ancestor; IEA electronic annotation

Genes annotated directly (2):
- ace (angiotensin I converting enzyme): enables, IEA; IBA
- ace2 (angiotensin converting enzyme 2): enables, IEA
